Organism: Homo sapiens
Source: Enrichr library MAGMA Drugs and Diseases
Set type: genes mapped to variants associated with a trait
Resource: https://github.com/nybell/drugsets/tree/main/DATA/GENESETS

Genes (19):
- GABRG1 (gamma-aminobutyric acid type A receptor subunit gamma1)
- GABRG2 (gamma-aminobutyric acid type A receptor subunit gamma2)
- GABRA2 (gamma-aminobutyric acid type A receptor subunit alpha2)
- GABRA3 (gamma-aminobutyric acid type A receptor subunit alpha3)
- GABRP (gamma-aminobutyric acid type A receptor subunit pi)
- GABRB3 (gamma-aminobutyric acid type A receptor subunit beta3)
- GABRE (gamma-aminobutyric acid type A receptor subunit epsilon)
- GABRG3 (gamma-aminobutyric acid type A receptor subunit gamma3)
- GABRB2 (gamma-aminobutyric acid type A receptor subunit beta2)
- GABRA5 (gamma-aminobutyric acid type A receptor subunit alpha5)
- GABRA1 (gamma-aminobutyric acid type A receptor subunit alpha1)
- CYP2C19 (cytochrome P450 family 2 subfamily C member 19)
- GABRA6 (gamma-aminobutyric acid type A receptor subunit alpha6)
- GABRQ (gamma-aminobutyric acid type A receptor subunit theta)
- GABRD (gamma-aminobutyric acid type A receptor subunit delta)
- NFE2L2 (NFE2 like bZIP transcription factor 2)
- GABRB1 (gamma-aminobutyric acid type A receptor subunit beta1)
- TSPO (translocator protein)
- GABRA4 (gamma-aminobutyric acid type A receptor subunit alpha4)

Gene set: Flumazenil
